Gene list: Dobutamine
Species: Homo sapiens
Database: Harmonizome dataset HMDB Metabolites of Enzymes
Description: A catecholamine that is 4-(3-aminobutyl)phenol in which one of the hydrogens attached to the nitrogen is substituted by a 2-(3,4-dihydroxyphenyl)ethyl group. A beta1-adrenergic receptor agonist that has cardiac stimulant action without evoking vasoconstriction or tachycardia, it is used as the hydrochloride to increase the contractility of the heart in the management of acute heart failure. (Chemical Entities of Biological Interest Ontology, CHEBI_4670)
Link: http://www.hmdb.ca/metabolites/HMDB14979
Set type: metabolite
Association: protein-metabolite associations by manual literature curation
Measurement: association by literature curation

Genes (3):
ADRB1 ADRB2 COMT
